PMC9843885-40478 2023 1507 MOESM3 ESM.xlsx-TS603 CIC Vs Ctrl-Supplementary Table S2 - CIC Binding Partners Identified By Mass-Spectrometry CIC
Homo sapiens, Enrichr library Rummagene transcription factors

Study: PMC9843885
Set type: gene sets mined from supplementary tables of open-access papers
Resource: https://rummagene.com/

Genes (12):
ATP5F1B, CES1, CES1P1, CIC, COL14A1, FN1, HSPA8, HSPA9, KPRP, KRT1, NME4, PPM1B
